PMC4299612 F2
Homo sapiens, Enrichr library PFOCR Pathways 2023

Study: PMC4299612
Set type: genes read from a pathway figure of a published paper
Resource: https://pfocr.wikipathways.org/

Genes (18):
TIRAP, IRF3, TAB2, CYLD, TRAF3, CXCL2, TLR3, CD44, MYD88, TLR5, TAB3, TLR2, IRF7, TLR4, TLR1, TBK1, CXCL1, TLR9
